# clathrin coat disassembly

Organism: Homo sapiens
Source: Gene Ontology annotations
Aspect: biological process
Evidence codes: IBA biological aspect of ancestor; IDA direct assay; IEA electronic annotation; IMP mutant phenotype; ISS sequence or structural similarity; NAS non-traceable author statement

The disaggregation of a clathrin coat into its constituent components; results in stripping or removing the clathrin coat from clathrin-coated vesicles (CCV) before fusing with their targets. CVVs transport cargo from plasma membrane and trans-Golgi to the endosomal system.

Genes annotated directly (6):
- CLTA (clathrin light chain A): involved in, NAS PMID:30975920
- CLTB (clathrin light chain B): involved in, NAS PMID:30975920
- CLTC (clathrin heavy chain): involved in, NAS PMID:30975920; ISS
- DNAJC6 (DnaJ heat shock protein family (Hsp40) member C6): involved in, ISS
- GAK (cyclin G associated kinase): involved in, IMP PMID:16155256; IBA
- HSPA8 (heat shock protein family A (Hsp70) member 8): involved in, IDA PMID:8524399; IBA; IEA

Complexes and other annotated entities (2):
- Clathrin, endocytosis-mediating complex, CLTA variant: involved in, NAS PMID:30975920
- Clathrin, endocytosis-mediating complex, CLTA-CLTB mixed lattice variant: involved in, NAS PMID:30975920

Further genes annotated to more specific terms (1):
SYNJ1

Identifier: GO:0072318
Synonyms: clathrin-coat disassembly; clathrin-coat uncoating; clathrin-coated vesicle uncoating
Parent terms: is a vesicle uncoating; part of clathrin-dependent endocytosis
Child terms with annotated genes: synaptic vesicle uncoating (3)
